# epithelial cell proliferation involved in salivary gland morphogenesis

Organism: Homo sapiens
Source: Gene Ontology annotations
Aspect: biological process
Evidence codes: ISS sequence or structural similarity

The multiplication or reproduction of epithelial cells of the submandibular salivary gland, resulting in the expansion of a cell population and the shaping of the gland.

Genes annotated directly (2):
- FGFR2 (fibroblast growth factor receptor 2): involved in, ISS
- NKX3-1 (NK3 homeobox 1): involved in, ISS

Identifier: GO:0060664
Parent terms: is a epithelial cell proliferation; part of salivary gland morphogenesis
